GO term: achiasmate meiosis I
Species: Aspergillus nidulans FGSC A4
Database: Gene Ontology annotations
Description: The first division of meiosis in which homologous chromosomes are paired and segregated from each other, occurring in the constitutive absence of chiasmata.
Identifier: GO:0000705
Synonyms: achiasmate meiosis I nuclear division
Parent terms: is a meiosis I
Aspect: biological process
Evidence codes: IEA electronic annotation

Genes annotated directly (1):
- ANIA_01545 (protein phosphatase 2A regulatory subunit CDC55): involved in, IEA
